Hsf1 (heat shock factor 1)
Mus musculus, ChIP-Atlas target genes

Method: ChIP-seq peaks within 1 kb of the transcription start site, averaged over public experiments; at most 1,000 genes are listed

Genes ranked by mean peak score (1000):
Hsp90aa1, Hspe1, Hspd1, Xpnpep3, St13, Uspl1, Dnaja1, Hspa8, Hspa1b, Hspb1, Hsph1, Adgra3, Chordc1, Hspa4l, Zfand2a, Fkbp4, Hspa1l, Hspa1a, Lrrc61, Ube2g2, Bag3, Stip1, Cct4, Zcwpw2, Azi2,
Pradc1, Cct7, Hsp90ab1, Ubqln1, Acot7, Trmt1l, Swt1, Ahsa2, Hikeshi, Slc5a3, Mrps6, Cacybp, Rsrp1, Ubb, Dnajb1, Ptges3, Hspbp1, Slc35e2, Ube2d3, Phlda1, Vipas39, Ahsa1, Trim65, Ccdc117, Bst2,
Abhd3, Rangap1, Mettl23, Mat2a, Atf1, Dnaja4, P4ha1, Clu, Chchd2, Ubfd1, Ears2, Pcbd1, Ankrd26, Gpbp1, Hnrnpa2b1, Cbx3, Nr1h2, Ints2, Fech, Nutf2, Slc17a1, Kctd18, Naa16, Ccnd3, Hspb8,
Dnajb4, Serpinh1, Tsacc, Cct3, Sec16b, Grb7, Tmem33, Cct5, Atpsckmt, Tuba3b, Cct8, Rassf6, Jun, Magoh, Tcp1, Mrpl18, Poc1a, Slc25a38, Csk, Dnm1l, Dnajb2, Ndufaf4, Ptprd, Fxr1, Ptov1,
Ubr2, Nudc, Chrac1, Pigr, Sinhcaf, Tmt1b, Dedd2, Fam13a, Actr5, Mrfap1, Acaa1a, Tent5c, Them4, Myd88, Rbm8a, Mavs, Sesn1, Cep57l1, Wnt5b, Bpnt1, Gsta3, Arl4a, Castor1, Hspa9, Opa3,
Fbxo47, Chrnb1, Psph, Cct6a, Aox1, Slco2b1, Taf6, Cnpy4, Lipe, Ttc41, Hsp90b1, Tmc1, Mob4, Ppid, Zfp873, Mpdz, Serpina10, Azin1, Slc25a29, Ggnbp1, Cflar, H2-L, H2-D1, Cabcoco1, Papola,
Set, Gfm1, Skp1, Pdia3, Catsper2, Tm6sf2, Zfand1, Maged1, Elovl5, Cfap97d1, Proser2, Oaz1, Lrp1, Fubp1, Ubc, Golga1, Arpc2, Slc29a1, Ube2b, P4ha2, Saraf, Zfp326, Cct2, Pknox1, Ptpn12,
Tspan9, Nme2, Mindy4, Slc37a2, Pi4k2b, Rplp2, Pafah2, Slc38a2, Ipo7, Dram2, Cept1, Nup58, Cd276, Morf4l2, Serpina5, Vwa1, Gm20346, Sf3b2, Eif5, Myl12a, Qdpr, Hyal1, Ubxn1, Aptx, Snx3,
Kctd9, Cdca2, Hivep1, Plod2, Chka, Nme1, Ifitm2, Rwdd3, Mrpl45, Trappc5, Dcun1d5, Erlin1, Tpt1, C1rl, Pcx, Apol9a, Pierce1, Dynll1, Snap23, Nlrp12, Ino80c, Ubxn2a, BC003965, E2f3, C1galt1c1,
Apol9b, Stat6, Ube2f, Ctdspl, Parp3, Nudt15, Ttpa, Lman2l, Eif4ebp2, Rrp9, Abcc5, Acp5, Ankrd11, Wdr1, Ywhag, Washc4, Ascc1, Anapc16, Bcap31, Abcd1, Dynlt2a2, Dynlt2a3, Hspa4, Mthfsl, Timm9,
2700049A03Rik, Syne3, Pck1, Herc4, Coq10b, Fbxo42, Grsf1, Xpo1, Mthfs, Fbxl14, Lsg1, Atp2c1, Ddx23, Tcte3, Proca1, Zscan29, Laptm4b, Crem, H2bc7, H2ac7, Spata1, Gng5, Tmod1, Serpine2, Tex12,
Slc37a1, Glyctk, Brpf1, Ift140, Timm13, Plscr4, Scamp3, Phrf1, Pacsin2, Ermardl1, Acadm, Tuba1c, Ermardl2, Pdcd4, Aldh1a2, Hrg, Mesd, Acaa1b, Plin2, Prickle1, Atp5f1b, Rbx1, Hycc1, Fitm2, Mrs2,
Ist1, Cfap299, Mrpl16, Ubxn4, Mapk14, Lap3, Dhps, Dennd5b, Cybc1, Oasl1, Ran, Atp6v1g1, Ermard, Ceacam1, Polr2h, Higd1a, B2m, Rce1, Asmt, Dnajb6, Ddx59, Zmym6, Adk, Brf1, Isy1,
Clcn2, Mapk6, Polr3f, Dzank1, Zc3h14, Lcmt1, Trip10, Mgmt, Chp1, Mtpn, Ddx17, Zbed3, Rab32, Slco2a1, Umps, Klc1, Xpo7, Strn3, Lyst, Plod1, Slc25a42, Trim45, Pik3r2, Pip4p2, Naa50,
Ccni, 2010109A12Rik, Sec62, Zfp53, Cpped1, Shmt2, Gcnt2, Zfp12, Mrps2, Eps15l1, Canx, Sorbs1, Prrg4, Aco1, Calm3, Slc22a1, Akna, Tie1, Sf3b1, Rps13, Usp33, Apba3, Flywch1, Sgf29, Mrps33,
Wnt1, Cramp1, Stag2, Art3, Tra2b, Peli1, Gck, Slc35a5, Atg3, Zcchc17, Snrnp40, Tent5a, Ino80e, Hirip3, Slc35b2, Heatr5a, Rras, Lyrm7, Cfh, Fos, Macrod1, Micos13, Ndufs2, Cyrib, Spart,
Pias2, Ugt2b1, Heatr1, Pnpla3, Slc25a15, Ywhae, Ccn1, Tex14, Rad51c, Cfb, Ccdc170, Igtp, Dnajb5, Rdh7, Api5, Hc, Cplx2, Rbm48, Pex1, Rbpms, Adh4, Ndufa6, Stard6, 4930503L19Rik, Exd1,
Slx9, Pea15a, Yap1, Zfp944, Zfp758, Pipox, Colgalt1, Znfx1, Plin3, Peli3, Clcn7, Nf2, Cd74, Zmynd8, Adi1, Pnpo, 1810009A15Rik, Chlsn, Siah2, Atf3, Mex3c, Tomm20l, Esr1, Rhou, Mrps14,
Rnf123, Zbtb8os, Rbbp4, Traf3, Rbm42, Txn2, Atp6v1a, Nolc1, B3glct, Atad2, H2-Q10, Mcoln1, Tnfrsf19, Rel, A930018P22Rik, Glt28d2, Ptpmt1, Insig1, Irf2bp1, Nfyc, Kat7, Czib, Dapk2, Cdo1, Itfg2,
Mtdh, Snrpa, BC024978, Cdk11b, Slc66a1, Akr7a5, Neu2, Rilp, Nol12, Ccdc158, Creb3l3, Cfhr1, Albfm1, Adgrf1, Zfp142, Bcs1l, St3gal6, Ywhah, Immp2l, Rtn3, Gadd45gip1, Traf6, Sco2, Nelfa, Osbpl8,
Lcor, Jade1, Ap4s1, Fchsd2, Tax1bp3, Emc6, Nr6a1, Alkbh5, Mt1, Mxd4, Csrp1, Zfp846, Shq1, Npr1, Sars2, Mrps12, Irgm1, Alas1, Pard6b, Slc35c1, Kxd1, Fbxo11, Aqp7, Arrdc4, Rab5a,
Pnrc1, Hmgb2, Reep6, Cmbl, Tars1, Rac1, Atic, Hsd11b1, Clmb, Plekhg2, Mmachc, Ccdc163, Shfl, Nucb2, Zfp52, Neil2, 1700030J22Rik, Pds5b, Oma1, 1600014C10Rik, Tdp2, Acot13, Tmem177, Cox7c, Derl3,
Cmc1, Apcs, Phc3, Dennd6a, Herc6, Tob2, Sgpl1, Slpi, Plekhg3, Traf4, Gcgr, Ttf1, Mpv17l2, Sumo3, Rnf34, Bnip1, Mvb12a, Rpl15, Nkiras1, Decr2, Palld, Wbp4, Elf1, Inhba, Cisd2,
Pdzk1, Cd160, Med21, Crp, Stag1, Ccnl2, Naprt, Eif1ad, Banf1, Uox, Tent4b, Ciao2a, Tmem41b, Bcl6, Cep72, H2-K1, Vps52, Rps18, Rnf125, Lsm2, Ngef, Trmt2a, Ranbp1, Etv6, Zfp335,
Nmt2, Sec31b, Septin2, Hdlbp, Steap3, Wdr77, Atp5pb, Ap4e1, Cenpa, Ipp, D5Ertd579e, Phlda2, Lgals9, Tbx3, Pole4, Zfp213, Lbp, Aph1b, Dock1, Acsl1, Matr3, Nup210, Coq8a, Ppp1r15b, Aldh8a1,
Tecr, Anapc15, Casp2, Spen, Tmx1, Enpp4, Vcl, Tbcel, Slc10a2, Phb1, Ift70b, Ttc1, Msi2, Mtres1, Stk32c, Lrrc27, Spdye4b, Rbak, Fam43a, Pole2, Mxd1, Tdo2, Ints13, Fgfr1op2, Polr3gl,
Ifrd2, Dync1i2, Eif4b, Mtf1, Lifr, Slc29a3, Cyp7a1, Rfc4, Ubr4, Klf15, Ephx2, Psme3, Mgst3, Hmgb1, Rarres2, Mga, Tlr11, Unc119, Haus6, Wdfy2, Hnrnpf, Ten1, Acox1, Mien1, Serpini1,
Pdcd10, Jmjd7, Cntnap5c, Aspscr1, Fuca2, Mrps7, Gga3, Slc25a17, Alg11, Ppargc1a, Polg, Dusp6, Zfp354b, Abhd2, Mtch2, Nt5c3, Iba57, Cenpf, Fas, Nfkbie, Sphk2, Rpl18, Pxylp1, Morf4l1, Serf2,
Pnpla7, Mrpl41, Spin1, Rwdd1, Rpl28, Sema4b, Pex11b, Edem3, Inpp4a, Dnmbp, Vars1, D17H6S56E-5, Clns1a, Gabarapl1, Txnip, Tsga10, Cdkn2b, Sars1, Dact2, Cetn4, Bbs12, Ggh, Fah, Anapc10, Abce1,
Ppp4r3b, Slc26a8, Ablim1, Prmt5, Ipo9, Hgfac, Abhd11, Irf9, Cyp7b1, Anxa4, Agbl5, Fam161a, Kmo, Gca, Edrf1, Akr1a1, Slc25a25, Coa3, Cntd1, Naca, Ltc4s, Acy1, Virma, Mfsd8, Etfa,
Slc6a13, Ociad2, Nfkbid, Sel1l, Inf2, Itga4, Klf10, Cfap300, Cpeb2, Enpep, Cox18, Gbe1, Bend3, Zfp706, Cdc50a, Scara5, Abtb1, Sacm1l, H6pd, Nup50, Nrbp2, Rpn1, Zfp36l1, Ndufb7, Mboat2,
Arid4a, Atosa, Sertad3, Pcbp1, Slc68a2, Cdr2, Pttg1ip, Dll1, Ppwd1, Cenpk, Sec24c, Rsrc2, Kntc1, Mapk1ip1l, Dvl3, Txnl4a, Naa12, Gprin3, Tmed8, Samd15, Plekhf2, Gsap, Atxn7l1, Atp7a, Rps29,
Nr2f2, Mims2, Gpt, Armc8, Fan1, Fhip1b, Csrp3, Zfp949, Pyroxd1, Pisd, Sod1, Per2, Rsad1, Tmem43, Pkp4, Clpb, Snrpd3, Limk1, Gucd1, Gtf2h2, Ppp6r1, Cep152, Acsm5, Tor4a, Dcaf1,
Timcc, Swi5, Golga2, Fbxw4, Tyw1, Sbds, Ppm1b, Pcid2, Cul4a, Crtc1, Pfkfb2, Ap2a1, Tbccd1, Dnajb11, Actr3, Ublcp1, Rsph3b, Ncoa4, Commd1, Spa17, Siae, Arrdc2, Atp9a, Aars2, Mrpl38,
Rsbn1, Rab3a, Usp36, Txnrd1, Tubb2a, Pgghg, Zfp428, Nr1i2, Slc33a1, Narf, Slc25a39, Slc30a9, Jmjd8, Xpo5, Polh, Birc5, Gng11, Mtrr, Hmgn1, Fastkd3, Pwwp3a, B4galt5, Abca9, Tssc4, Rragc,
Snai2, Ap5s1, Neu1, Colec12, Tnks, Gtf2f2, Klf13, Elmo3, Rab3gap2, Cnep1r1, Itprid2, Smu1, Erc1, Gprasp2, Bmal1, Adamts1, Tbl2, Ndufs7, Clec2d, Knl1, Zfp317, BC035044, Anapc4, Taco1, Gatad2a,
Zfp433, Gm32687, Snx11, Cyp26a1, Chd1l, Dynll2, Nufip2, Trappc9, Synj2, Comt, Tmem80, Deaf1, Hes6, Aspg, Myo9b, Haus8, Spg7, Crebzf, Tasor2, Bclaf1, Bag2, Rad23b, Irs2, Alb, Pin1,
Ifnar1, Kifc5b, Psma2, Mrpl32, Slc22a26, Inpp5a, Slc17a2, AA414768, Tpst2, Srsf9, Parp12, Cop1, N4bp2l2, Hspb2, Cryab, Prickle4, Cab39, Gatd1, Tmem171, Gcdh, Ppp3r1, Gnb1, Repin1, Med20, Gm20517,
Bysl, Pot1b, Serpina1b, Dhx8, Kmt5c, Csrnp2, Spg11, Eif5a, Rsph3a, Eif4g2, Zfp775, Itgb1bp1, Cpsf3, Slc35f5, Tmem106b, Tmem161b, Pabir1, Mib1, Sctr, Nt5dc3, Mras, Malt1, Socs7, Smc2, Spp2,
Mob3a, Izumo4, Slc47a1, Pik3ca, Lgals7, Abhd18, Dennd6b, Tmem170b, Pold1, Dennd1b, Sf3b6, Cebpb, Tgds, Trf, Pex2, Larp4, Tchhl1, Dlgap4, Wdcp, Mcl1, Zfp90, Cdc42ep4, Ilf2, Tpi1, Pla2g6
